Organism: Danio rerio
Source: Alliance of Genome Resources disease annotations
Evidence codes: IEA electronic annotation; TAS traceable author statement

Associated genes (1):
- gle1 (GLE1 RNA export mediator): implicated, TAS (hi4161aTg) PMID:26921650 | implicated via orthology, IEA based on GLE1 (Hsa), GLE1 (Sce)

Disease: lethal congenital contracture syndrome 1
A lethal congenital contracture syndrome that has material basis in homozygous or compound heterozygous mutation in the mRNA export mediator the GLE1 gene on chromosome 9q34.
Identifier: DOID:0060559
Synonyms: LCCS; LCCS1; lethal autosomal recessive syndrome of multiple congenital contractures; LETHAL CONGENITAL CONTRACTURAL SYNDROME FINNISH TYPE; multiple contracture syndrome, Finnish type
Parent terms: is a lethal congenital contracture syndrome
